Organism: Mus musculus
Source: Alliance of Genome Resources curated wild-type expression
Aspect: anatomical structure

Genes expressed here (2):
- Clp1 (CLP1, cleavage and polyadenylation factor I subunit): (TS20, RNA in situ)
- Fgf15 (fibroblast growth factor 15): (TS23, RNA in situ)

Structure: mesonephric glomerulus of male
Identifier: EMAPA:30532
Synonyms: mesonephros glomerulus of male
Parent terms: is a mesonephric glomerulus; part of cranial mesonephric tubule of male
